Organism: Homo sapiens
Source: Probes & Drugs

Targets (7):
- HDAC1 (histone deacetylase 1): biochemical pActivity 6.51
- HDAC2 (histone deacetylase 2): biochemical pActivity 6.35
- HDAC3 (histone deacetylase 3): biochemical pActivity 7.61
- PIK3CA (phosphatidylinositol-4,5-bisphosphate 3-kinase catalytic subunit alpha): biochemical pActivity 7.69
- PIK3CB (phosphatidylinositol-4,5-bisphosphate 3-kinase catalytic subunit beta): biochemical pActivity 7.53
- PIK3CD (phosphatidylinositol-4,5-bisphosphate 3-kinase catalytic subunit delta): biochemical pActivity 6.69
- PIK3CG (phosphatidylinositol-4,5-bisphosphate 3-kinase catalytic subunit gamma): biochemical pActivity 7.02

Compound: PH14
